Capillary hemangioblastoma
Homo sapiens, Enrichr library Rare Diseases AutoRIF ARCHS4 Predictions

Set type: genes associated with a disease
Resource: https://amp.pharm.mssm.edu/geneshot/

Genes (200):
A2M, ABL1, ACO1, ACSM5, ADCY6, ADGRA2, ADH1B, ADIPOR2, AFM, AGT, ALB, ALDH4A1, AMBP, ANKRD52, ANO6, AOX1, APLP2, APOA5, APOC4-APOC2, APOH, APP, ARHGAP35, ARHGEF17, ATN1, ATP2A2,
ATRN, BCAR1, BOK, C1R, C1S, C3, C4A, C4B, C8A, C8B, CAVIN1, CD81, CDC42BPB, CDC42EP1, CERS2, CFB, CFH, CLIC4, CNOT12, COL18A1, COL4A2, CPB2, CRIM1, CRTAP, CTNNA1,
CTNND1, CYFIP1, CYP2C9, CYP4A11, DAB2IP, DAG1, DDR2, DOCK1, DOCK6, DPYS, DVL3, EFEMP2, EHD2, EIF4G1, EPAS1, EPB41L2, EPHX1, ERF, EVC, F11, F2, FAM168B, FGA, FGB, FGL1,
FKBP10, FKBP9, FTCD, FZD4, GALNT2, GANAB, GLUD1, GPR107, GTF3C1, H6PD, HDLBP, HEG1, HPN, HSD17B6, HSPG2, HUWE1, INF2, ITGB5, ITIH1, ITIH3, ITIH4, JCAD, KANK2, KIF13A, KIF1C,
KNG1, LAMA4, LAMB1, LAMB2, LAMC1, LAMP1, LRP1, LRP5, LSS, MAOB, MAP4, MAT1A, MBL2, MCAM, MEGF8, MFN2, MLEC, MMRN2, MPRIP, MRC2, MST1, MYO1B, MYO1C, NAGLU, NCOR2,
NDST1, NFE2L1, NFIC, NID1, NOMO1, NOMO2, NOP9, NUCB1, ORM1, ORM2, P4HB, PAH, PALM2AKAP2, PARVA, PC, PLG, PLOD1, PLXND1, POR, PROC, PRRC2A, PTK7, PTPRM, PXDC1, RAB11FIP5,
RAD23B, RARRES2, RHOB, RRBP1, SASH1, SEC16B, SEC61A1, SELENON, SERPINF2, SERPING1, SERPINH1, SH3BP4, SH3PXD2A, SH3PXD2B, SLC12A4, SLC22A1, SLC2A2, SLC38A3, SLC39A14, SLC39A7, SLC4A2, SMTN, SNX33, SNX9, SORBS3,
SPTBN1, SUPT6H, SURF4, TANC1, TAOK2, TBC1D9B, TIMP2, TJP1, TJP2, TM9SF3, TMEM63B, TNS1, TNS2, TNS3, TPM4, TRIO, TSPAN9, TTYH3, UBR4, UGT2B7, VTN, WWC2, ZC3H7B, ZCCHC24, ZDHHC5
